Phenotype: Elliptocytosis
Organism: Homo sapiens
Source: Human Phenotype Ontology gene annotations
The presence of elliptical, cigar-shaped erythrocytes on peripheral blood smear.
Identifier: HP:0004445
Synonyms: Ovalocytes; Ovalocytosis
Parent terms: is a Poikilocytosis

Genes with this phenotype in their diseases (11):
- ACSL4 (acyl-CoA synthetase long chain family member 4): Alport syndrome-intellectual disability-midface hypoplasia-elliptocytosis syndrome (ORPHA:86818, frequent)
- AMMECR1 (AMMECR nuclear protein 1): midface hypoplasia, hearing impairment, elliptocytosis, and nephrocalcinosis (OMIM:300990, 11/11); Alport syndrome-intellectual disability-midface hypoplasia-elliptocytosis syndrome (ORPHA:86818, frequent)
- CA2 (carbonic anhydrase 2): Osteopetrosis with renal tubular acidosis (ORPHA:2785, occasional)
- EPB41 (erythrocyte membrane protein band 4.1): Hereditary elliptocytosis (ORPHA:288, frequent); elliptocytosis 1 (OMIM:611804)
- GATA1 (GATA binding protein 1): X-linked dyserythropoietic anemia (OMIM:300835)
- GYPC (glycophorin C (Gerbich blood group)): Hereditary elliptocytosis (ORPHA:288, frequent)
- KCNE5 (potassium voltage-gated channel subfamily E regulatory subunit 5): Alport syndrome-intellectual disability-midface hypoplasia-elliptocytosis syndrome (ORPHA:86818, frequent)
- SLC4A1 (solute carrier family 4 member 1 (Diego blood group)): Southeast Asian ovalocytosis (ORPHA:98868, frequent); southeast Asian ovalocytosis (OMIM:166900)
- SPTA1 (spectrin alpha, erythrocytic 1): Hereditary elliptocytosis (ORPHA:288, frequent); pyropoikilocytosis, hereditary (OMIM:266140); elliptocytosis 2 (OMIM:130600)
- SPTB (spectrin beta, erythrocytic): Hereditary elliptocytosis (ORPHA:288, frequent); elliptocytosis 3 (OMIM:617948, 3/3)
- TRNT1 (tRNA nucleotidyl transferase 1): retinitis pigmentosa and erythrocytic microcytosis (OMIM:616959, 1/3)
